Gene-disease associations from all sources, text mining included, DisGeNET
Organism: Homo sapiens
Each line gives the genes, then the name.

TLR4 -> Sepsis due to Salmonella
MBL2, TLR4 -> Sepsis due to Streptococcus pneumoniae
HPSE -> Sepsis-associated lung injury
MMP9 -> Sepsis-associated organ dysfunction
F5, PLAU, PROS1 -> Septic Phlebitis, Sagittal Sinus
POMC -> Septic Sacroiliitis
FGF14, MYCBP2, ZNF295-AS1, CLDN4 -> Septic Toxemia
SELENBP1 -> Septicemic melioidosis
CRP, IL6 -> Septicopyemia
PDLIM7, SMUG1 -> Sequestrum
GNAO1, HLA-DQB1, HLA-DQB2, HLA-DRB1, RBM45 -> Sequoiosis
PAX8 -> Seromucinous borderline tumor
CRYGD, NAF1 -> Seronegative arthritis
HLA-A -> Seronegative juvenile chronic arthritis
TAP1 -> Serositis
PIK3CA, SRY, CCN1, TNFSF10, NANOG -> Serous cystadenoma of ovary
TP53 -> Serous intraepithelial carcinoma
ALB -> Serous labyrinthitis
CFTR, IL17A, IL23A -> Serous otitis media
NOTCH2 -> Serpentine fibula polycystic kidney syndrome
ACE, PLXNA2, CCL21 -> Serpiginous choroiditis
CALR, NTHL1, TRIM21 -> Serrated hyperplastic polyposis
PRKAR1A, KEAP1, DICER1 -> Sertoli cell neoplasm
WT2 -> Sertoli cell tumor of testis
DDX3Y -> Sertoli cell-only syndrome, type 1
DICER1, BCL2, HSD17B3, RNASE3, DROSHA -> Sertoli-Leydig cell tumor of ovary
CASR -> Serum calcium increased
CP -> Serum ceruloplasmin measurement
TPK1 -> Serum chloride level result
AVPR2, COL6A1, NT5E, SLC35A2 -> Serum creatinine low
CP, TRNT1, CARD9 -> Serum iron low (finding)
BHMT, USP22, DMGDH, MED25, SLC39A11 -> Serum selenium measurement
NR3C1 -> Serum testosterone level abnormal
GCKR, RPS11, ELL2, TNFRSF13B -> Serum total protein measurement
G6PC, HNF4A, PRF1, APOA5, GPIHBP1 -> Serum triglycerides increased
THBS3, TTC33, PRKAG2, RSPO3, ADAMTS9-AS2 -> Serum urea measurement
NHEJ1, LIG4 -> Severe Combined Immunodeficiency with Microcephaly, Growth Retardation, and Sensitivity to Ionizing Radiation
IL7R, PTPRC, JAK3, CORO1A -> Severe Combined Immunodeficiency, Autosomal Recessive, T Cell Negative, B Cell Positive, NK Cell Positive
RAG2, RAG1, PRKDC, JAK3 -> Severe Combined Immunodeficiency, Autosomal Recessive, T Cell-Negative, B Cell-Negative, NK Cell-Positive
JAK3 -> Severe Combined Immunodeficiency, Autosomal Recessive, T Cell-Negative, B Cell-Positive, NK Cell-Negative
